response to endoplasmic reticulum stress
Homo sapiens, Harmonizome dataset GO Biological Process Annotations 2025

Any process that results in a change in state or activity of a cell (in terms of movement, secretion, enzyme production, gene expression, etc.) as a result of a stress acting at the endoplasmic reticulum. ER stress usually results from the accumulation of unfolded or misfolded proteins in the ER lumen. (Gene Ontology, GO_0034976)

Link: http://amigo.geneontology.org/amigo/term/GO:0034976
Set type: biological process
Association: gene-biological process associations from curated gene annotations
Measurement: association by literature curation

Genes (197):
TMBIM4, DNAJB9, ERP27, CDK5RAP3, RNF145, MMP1, ERMP1, DDIT3, CALR3, MBTPS1, ATF6, UBE2J2, UBXN6, SEL1L, P4HB, AGR2, RASGRF1, ERO1A, MAN1B1, UBQLN2, BAX, TRIB3, TMCO1, DNAJB2, EIF2S1,
BBC3, SGF29, NFE2L2, VSIG2, PDIA4, PDIA6, EIF2B5, HERPUD2, CEBPB, TMEM258, WFS1, TMEM238L, UBXN10, TMTC3, TMTC4, BAG6, PDIA2, DDRGK1, PIK3R1, TMUB1, EDEM3, TMEM33, UBE4A, MAN1A2, CHAC1,
ERP44, NCCRP1, CXCL8, FBXO27, RNF185, FAF2, VCP, AUP1, MAP3K5, STT3B, SELENOK, NCK1, HSPA5, TTC23L, PARP16, RNF103, RNF186, RNF139, AMFR, ERN1, FAM8A1, UBQLN1, PTPN1, SERP1, FAF1,
PARP8, RHBDD1, FBXO44, UBE2J1, PSMC6, ATF6B, NIBAN1, UFM1, BCL2L11, SGTA, FBXO2, DNAJC10, LOC122513141, GORASP2, USP19, BHLHA15, CREB3L2, BCL2, SEC61B, BRSK2, XBP1, TP53, DERL2, UBA5, ALOX15,
MAN1C1, RNF5, EDEM2, JUN, ANKS4B, UBE2G2, SYVN1, BCAP31, PDIA3, UFD1, HSP90B1, ATP2A1, OS9, RNF121, RASGRF2, SEL1L2, STUB1, GSK3B, CALR, FICD, UBXN4, JKAMP, YOD1, ATP2A3, RNF183,
TRIM25, GET4, AIFM1, ASB11, HYOU1, CFTR, TOR1A, UBE4B, SCAMP5, MBTPS2, TMEM129, DAB2IP, ERLIN1, TBL2, SERP2, MARCHF6, TMEM117, NPLOC4, PPP1R15B, TNFRSF10B, PPP1R15A, TMEM259, DERL1, RNF175, ATP2A2,
ERLIN2, QRICH1, FBXO17, PARP6, CASP4, DERL3, DNAJB12, ECPAS, TMX1, FBXO6, CREBRF, PIK3R2, CANX, CREB3L4, TMUB2, ANKZF1, ATF4, CREB3L1, UFC1, THBS4, ATF3, VAPB, TMEM67, FOXRED2, ERN2,
RHBDD2, EDEM1, HERPUD1, SELENOS, RCN3, MAN1A1, TANK, CCDC47, RNF7, PRKN, CREB3L3, FLOT1, UFL1, ATG10, UBXN8, ITPR1, BAK1, EIF2AK3, SEC16A, TRIM13, THBS1, ERLEC1
